microRNA set: negative regulation of vascular associated smooth muscle cell proliferation (GO:1904706)
Species: Mus musculus
Database: miEAA, GO Annotations mature

microRNAs (2):
mmu-miR-214-3p, mmu-miR-34a-5p
